Gene set: GNB1L
Species: Homo sapiens
Database: Enrichr library BioPlex 2017
Set type: proteins that physically interact with the named protein or belong to its complex
Resource: http://bioplex.hms.harvard.edu/

Genes (10):
TEKT2, RABGGTB, GAS2L1, CNPY2, GATD1, KCNJ5, GSTM3, CCT3, CCT7, ASPRV1
